microRNA set: SNAPIN
Species: Homo sapiens
Database: miEAA, NPInter precursor

microRNAs (2):
- hsa-mir-196a-2
- hsa-mir-30c-1
